GeneRIF Biological Term Annotations
Organism: Homo sapiens
Source: Harmonizome
Statements describing functions of genes distilled from biomedical publications

ARRB1, ARRB2, P2RX1, TRPV1 (urgency)
ADAMTS10, ADAMTS17, ADAMTSL4, ASPH, FBN1 (ectopia)
BMP6, FAM20C, LRP5 (osteosclerotic)
CXCL8, NTSR1, RGS4, FASTKD4 (pheromone)
IL23A, TERC (p61)
CTSA, GLB1, NEU1 (ppca)
TLE1, TLE4 (groucho)
EFEMP2, SLC2A10, TGFB1 (tortuosity)
CXCL8, HLA-DRA, HMOX1, NFKB1, VEGFA (pyrrolidine; A cyclic amine whose five-membered ring contains four carbon atoms and one nitrogen atom; the parent compound of the pyrrolidine family. (Chemical Entities of Biological Interest Ontology, CHEBI_33135))
MSH2, MSH6 (msh26)
HNF1A, PALS1, PHOX2B, TMEM70 (irregularly)
MIR205, MIR21 (mir213p)
MAPK14, MAPKAPK2, OGT (p38p)
ASPN, CALM1, TARDBP (d14)
APOE, CLU, MS4A4A (ms4a4a)
CYLD, POLH, SYK, TRAIP (trip)
CMTM1, KHDRBS1, KITLG (spermatocyte; A cell giving rise to sperm cells; especially: a cell that is derived from a spermatogonium and ultimately gives rise to four haploid spermatids. (BRENDA Tissue and Enzyme Source Ontology, BTO_0001275))
ARMS2, CFH, HTRA1, KDR, PRPH2, VEGFA (ranibizumab)
MMP3, PLCB1, PLCE1, TIMP1 (activitiy)
HDAC4, MIR22, RCOR1, RGS2, ZNF750 (rcor1; REST corepressor 1. This gene encodes a protein that is well-conserved, downregulated at birth, and with a specific role in determining neural cell differentiation. The encoded protein binds to the C-terminal domain of REST (repressor element-1 silencing transcription factor). [provided by RefSeq, Aug 2011] (NCBI Entrez Gene Database, 23186))
EIF2AK2, NEWENTRY (drbp120)
CR2, FCER2 (scd21)
ABCB1, ADRA1D, KCNH2 (domperidone)
IL1B, NOD2 (blau)
MEIS1, MEIS2, PBX1 (meis12)
CHRM2, CHRM3 (m2rs)
SLC6A2, SLC6A4 (duloxetine)
ACP1, HP, POLG (convulsive)
DISC1, KIF23 (s710)
MBD1, OASL (p59)
